Organism: Mus musculus
Source: Alliance of Genome Resources disease annotations
Evidence codes: IEA electronic annotation

Associated genes (1):
- Myh3 (myosin, heavy polypeptide 3, skeletal muscle, embryonic): implicated via orthology, IEA based on MYH3 (Hsa)

Disease: contractures, pterygia, and spondylocarpotarsal fusion syndrome 1A
A contractures, pterygia, and spondylocarpotarsal fusion syndrome that is characterized by contractures of proximal and distal joints, pterygia involving the neck, axillae, elbows, and/or knees, as well as variable vertebral, carpal, and tarsal fusions and short stature and that has material_basis_in heterozygous mutation in the MYH3 gene on chromosome 17p13.
Identifier: DOID:0081321
Synonyms: autosomal dominant multiple pterygium syndrome; contractures, pterygia, and variable skeletal fusions syndrome 1A; CPSFS1A; CPSKF1A
Parent terms: is a autosomal dominant disease; is a contractures, pterygia, and spondylocarpotarsal fusion syndrome
